Isolated neonatal sclerosing cholangitis
Homo sapiens, Orphanet rare diseases and associated genes

Isolated neonatal sclerosing cholangitis is a rare, genetic, biliary tract disease characterized by severe neonatal-onset cholangiopathy with patent bile ducts and absence of ichthyosiform skin lesions. Patients present with jaundice, acholic stools, hepatosplenomegaly and high serum gamma-glutamyltransferase activity. Liver histology shows portal fibrosis, ductular proliferation, hepatocellular metallothionein deposits, and intralobular bile-pigment accumulations. Some patients may also have renal disease.

Identifier: ORPHA:480556
Parent terms: is a Genetic biliary tract disease; is a Sclerosing cholangitis

Associated genes (1):
- DCDC2 (doublecortin domain containing 2): disease-causing germline mutation(s), PMID:27469900
